microRNA set: GO0016520 growth hormone releasing hormone receptor activity
Species: Homo sapiens
Database: miEAA, miRWalk GO mature

microRNAs (7):
hsa-miR-1-3p hsa-miR-10a-5p hsa-miR-124-3p hsa-miR-193a-3p hsa-miR-26b-5p hsa-miR-320a-3p hsa-miR-335-5p
